# T cell, Retina, Retinoblastoma

Organism: Homo sapiens
Source: CellMarker 2.0
Tissue: Retina
Condition: Retinoblastoma

Marker genes (2):
- CD3D (CD3 delta subunit of T-cell receptor complex): experiment (PMID 34552068)
- TRAC (T cell receptor alpha constant): experiment (PMID 34552068)

Cell Ontology: CL:0000084
Papers: A high-risk retinoblastoma subtype with stemness features, dedifferentiated cone states and neuronal/ganglion cell gene expression. Nature communications 2021 (PMID 34552068)
